# Atrophic

Organism: Homo sapiens
Source: Harmonizome dataset DisGeNET Gene-Phenotype Associations
Set type: phenotype
Association: gene-phenotype associations curated from genetic association studies
Measurement: genetic association by data aggregation from genome-wide association and other genetic association studies

Genes (57):
AHR, AKT1, APOE, AQP4, ARMS2, ATN1, ATXN1, ATXN3, BCL2, CACNA1A, CFH, CLN6, CLU, COL2A1, CYP1A2, DAPK1, FAS, FASLG, FOXO1, GRN, GSK3B, GSTP1, HTRA1, IFNG, IL1RN,
IL2, LMNA, LRRK2, MAPK3, MAPT, MFN2, MIF, MME, MPO, MTHFR, MTOR, PLA2G6, PTGS2, PTPN11, RPS6KB1, S100B, SETX, SHH, SLC1A1, SLC9A1, SMN1, SMN2, SOD1, STAT3, SYT14,
TEAD1, TGFB1, TGM2, TLR3, TLR4, TRIM63, VIM

Link: https://www.disgenet.org/browser/0/1/0/C0333641
